# hydrolase activity, hydrolyzing O-glycosyl compounds

Organism: Caenorhabditis elegans
Source: Gene Ontology annotations
Aspect: molecular function
Evidence codes: IEA electronic annotation

Catalysis of the hydrolysis of any O-glycosyl bond.

Genes annotated directly: enables, IEA (24):
aagr-1, aagr-2, aagr-3, aagr-4, bgal-1, bgal-2, C33G3.4, cht-1, cht-2, cht-4, gana-1, hex-1, hex-2, hex-3, hex-4, hex-5, hpo-13, klo-1, klo-2, lmd-4, lmd-5, R08F11.1, T04A8.7, Y105E8B.9

Further genes annotated to more specific terms (51):
- lys-5 (Lysozyme-like protein 5)
- tre-4 (Trehalase)
- tre-3 (Trehalase)
- oga-1 (protein O-GlcNAcase)
- ilys-6 (Invertebrate-type lysozyme 6)
- C29E4.10 (Putative galactocerebrosidase)
- R10D12.15 (Glycoside hydrolase family 19 catalytic domain-containing protein)
- gba-2 (Putative glucosylceramidase 2)
- gba-1 (Putative glucosylceramidase 1)
- mans-4 (alpha-1,2-Mannosidase)
- parg-2 (Poly(ADP-ribose) glycohydrolase 2)
- R03E9.2 (Glycosyl hydrolase family 63 C-terminal domain-containing protein)
- lys-1 (Lysozyme-like protein 1)
- cht-5 (Glycoside hydrolase family 19 catalytic domain-containing protein)
- lys-10 (LYSozyme)
- ilys-1 (lysozyme)
- tre-2 (Trehalase)
- tre-5 (Trehalase)
- lys-3 (Lysozyme-like protein 3)
- mans-2 (Mannosyl-oligosaccharide 1,2-alpha-mannosidase mans-2)
- agl-1 (Glycogen debranching enzyme)
- aman-1 (Alpha-mannosidase)
- ilys-5 (lysozyme)
- mans-1 (alpha-1,2-Mannosidase)
- ZC506.1 (alpha-1,2-Mannosidase)
- tre-1 (Trehalase)
- gba-3 (Putative glucosylceramidase 3)
- chhy-1 (Chondroitin hydrolase)
- C50B6.7 (Alpha-amylase)
- T26F2.1 (Glycoside hydrolase family 19 catalytic domain-containing protein)
- lys-8 (LYSozyme)
- lys-6 (LYSozyme)
- mogs-1 (Mannosyl-oligosaccharide glucosidase)
- gba-4 (Putative glucosylceramidase 4)
- atgp-1 (Aamy domain-containing protein;alpha-glucosidase)
- W03G11.3 (Putative alpha-L-fucosidase)
- parg-1 (Poly(ADP-ribose) glycohydrolase 1;poly(ADP-ribose) glycohydrolase)
- F10C2.5 (alpha-1,2-Mannosidase)
- aman-2 (Alpha-mannosidase)
- cht-3 (Chitinase-like protein C25A8.4)
- ilys-4 (lysozyme)
- ilys-2 (Invertebrate-type lysozyme 2)
- lys-4 (LYSozyme)
- ilys-3 (Invertebrate-type lysozyme 3)
- cht-6 (Glycoside hydrolase family 19 catalytic domain-containing protein)
- C47E12.3 (alpha-1,2-Mannosidase)
- lys-7 (Lysozyme-like protein 7)
- aman-3 (Alpha-mannosidase)
- lys-2 (Lysozyme-like protein 2)
- K09E4.4 (Alpha-N-acetylglucosaminidase)
- mans-3 (alpha-1,2-Mannosidase)

Identifier: GO:0004553
Synonyms: O-glucosyl hydrolase activity
Parent terms: is a hydrolase activity, acting on glycosyl bonds
Child terms with annotated genes: lysozyme activity (15); chitinase activity (10); poly(ADP-ribose) glycohydrolase activity (2); mannosidase activity (11); galactosidase activity (3); glucosidase activity (12); trehalase activity (5); fucosidase activity (1); hexosaminidase activity (8); amylase activity (1); glycosylceramidase activity (7); glucuronidase activity (1); [protein]-3-O-(N-acetyl-D-glucosaminyl)-L-serine/L-threonine O-N-acetyl-alpha-D-glucosaminase activity (1)
